hyoglossus
Mus musculus, Alliance of Genome Resources curated wild-type expression

Identifier: EMAPA:18277
Parent terms: part of tongue extrinsic muscle
Aspect: anatomical structure

Genes expressed here (6):
- Rapgef5 (Rap guanine nucleotide exchange factor (GEF) 5): (TS24, RNA in situ) PMID:31163262; (TS23, RNA in situ) PMID:31163262
- Tmem14c (transmembrane protein 14C): (TS23, RNA in situ) PMID:21267068
- Pygm (muscle glycogen phosphorylase): (TS23, RNA in situ) PMID:21267068
- Vgll2 (vestigial like family member 2): (TS24, RNA in situ) PMID:12376544
- Adamtsl2 (ADAMTS-like 2): (TS25, RNA in situ) PMID:17509843
- Vegfd (vascular endothelial growth factor D): (TS25, RNA in situ) PMID:9622638
